slow axonal transport
Mus musculus, Gene Ontology annotations

The directed slow movement of non-membranous molecules in nerve cell axons. It is comprised of a Slow Component a (SCa) and a Slow Component b (SCb) which differ in transport rates and protein composition.

Identifier: GO:1990832
Parent terms: is a axo-dendritic transport
Aspect: biological process
Evidence codes: IEA electronic annotation

Genes annotated directly (1):
- Hspa8 (heat shock protein family A (Hsp70) member 8): involved in, IEA
